Organism: Homo sapiens
Source: Harmonizome dataset ClinVar Gene-Phenotype Associations
Set type: phenotype
Association: gene-phenotype associations by crowd-sourced curation
Measurement: genetic association by literature curation

Genes (1):
- SCNN1B (sodium channel epithelial 1 subunit beta)

Gene set: Bronchiectasis
A bronchial disease that is a chronic inflammatory condition of one or more bronchi or bronchioles marked by dilatation and loss of elasticity of the walls resulting from damage to the airway wall leading to the formation of small sacs on the bronchial wall and impairment of cilia mobility in the lung. Inflammation of the bronchial wall increases mucus secretion which serves as a breeding ground for bacteria. Bronchiectasis is caused by repeated respiratory infections, immune deficiency disorders, hereditary disorders (cystic fibrosis or primary ciliary dyskinesia), mechanical factors (inhaled object or a lung tumor) or inhaling toxic substances. (Human Disease Ontology, DOID_9563)
Link: http://www.omim.org/entry/211400
